microtubule organizing center part
Homo sapiens, Harmonizome dataset GO Cellular Component Annotations 2015

Any constituent part of a microtubule organizing center, a region in a eukaryotic cell, such as a centrosome or basal body, from which microtubules grow. (Gene Ontology, GO_0044450)

Link: http://amigo.geneontology.org/amigo/term/GO:0044450
Set type: cellular component

Genes (119):
- AGBL2 (AGBL carboxypeptidase 2)
- AGBL4 (AGBL carboxypeptidase 4)
- AHI1 (Abelson helper integration site 1)
- AKAP9 (A-kinase anchoring protein 9)
- ALDOB (aldolase, fructose-bisphosphate B)
- ALMS1 (ALMS1 centrosome and basal body associated protein)
- BBS4 (Bardet-Biedl syndrome 4)
- BBS9 (Bardet-Biedl syndrome 9)
- BLOC1S2 (biogenesis of lysosomal organelles complex 1 subunit 2)
- BRCA1 (BRCA1 DNA repair associated)
- C2CD3 (C2 domain containing 3 centriole elongation regulator)
- CAPG (capping actin protein, gelsolin like)
- CCDC78 (coiled-coil domain containing 78)
- CCDC92 (coiled-coil domain containing 92)
- CCHCR1 (coiled-coil alpha-helical rod protein 1)
- CCNF (cyclin F)
- CCP110 (centriolar coiled-coil protein 110)
- CCSAP (centriole, cilia and spindle associated protein)
- CDK5RAP2 (CDK5 regulatory subunit associated protein 2)
- CEP104 (centrosomal protein 104)
- CEP128 (centrosomal protein 128)
- CEP131 (centrosomal protein 131)
- CEP135 (centrosomal protein 135)
- CEP162 (centrosomal protein 162)
- CEP164 (centrosomal protein 164)
- CEP170 (centrosomal protein 170)
- CEP19 (centrosomal protein 19)
- CEP20 (centrosomal protein 20)
- CEP250 (centrosomal protein 250)
- CEP290 (centrosomal protein 290)
- CEP295 (centrosomal protein 295)
- CEP41 (centrosomal protein 41)
- CEP55 (centrosomal protein 55)
- CEP63 (centrosomal protein 63)
- CEP76 (centrosomal protein 76)
- CEP83 (centrosomal protein 83)
- CEP89 (centrosomal protein 89)
- CETN1 (centrin 1)
- CETN2 (centrin 2)
- CETN3 (centrin 3)
- CFAP20 (cilia and flagella associated protein 20)
- CFAP263 (cilia and flagella associated protein 263)
- CKAP5 (cytoskeleton associated protein 5)
- CLASP1 (cytoplasmic linker associated protein 1)
- CNTLN (centlein)
- CNTROB (centrobin, centriole duplication and spindle assembly protein)
- CPAP (centrosome assembly and centriole elongation protein)
- CROCC (ciliary rootlet coiled-coil, rootletin)
- DYNC2I2 (dynein 2 intermediate chain 2)
- DZIP1 (DAZ interacting zinc finger protein 1)
- DZIP1L (DAZ interacting zinc finger protein 1 like)
- EXOC7 (exocyst complex component 7)
- FBF1 (Fas binding factor 1)
- FLOT1 (flotillin 1)
- FTCD (formimidoyltransferase cyclodeaminase)
- HERC2 (HECT and RLD domain containing E3 ubiquitin protein ligase 2)
- HOOK3 (hook microtubule tethering protein 3)
- HSPA6 (heat shock protein family A (Hsp70) member 6)
- IFT20 (intraflagellar transport 20)
- IFT52 (intraflagellar transport 52)
- IFT88 (intraflagellar transport 88)
- KATNB1 (katanin regulatory subunit B1)
- KIF24 (kinesin family member 24)
- KRT18 (keratin 18)
- LCK (LCK proto-oncogene, Src family tyrosine kinase)
- LRRCC1 (leucine rich repeat and coiled-coil centrosomal protein 1)
- MKS1 (MKS transition zone complex subunit 1)
- MPHOSPH9 (M-phase phosphoprotein 9)
- MZT1 (mitotic spindle organizing protein 1)
- MZT2A (mitotic spindle organizing protein 2A)
- MZT2B (mitotic spindle organizing protein 2B)
- NEDD1 (NEDD1 gamma-tubulin ring complex targeting factor)
- NEK1 (NIMA related kinase 1)
- NEURL4 (neuralized E3 ubiquitin protein ligase 4)
- NIN (ninein)
- ODAD3 (outer dynein arm docking complex subunit 3)
- ODF2 (outer dense fiber of sperm tails 2)
- OFD1 (OFD1 centriole and centriolar satellite protein)
- PARP3 (poly(ADP-ribose) polymerase family member 3)
- PAX2 (paired box 2)
- PCM1 (pericentriolar material 1)
- PCNT (pericentrin)
- PLA2G3 (phospholipase A2 group III)
- PLK2 (polo like kinase 2)
- PLK4 (polo like kinase 4)
- POC1A (POC1 centriolar protein A)
- POC1B (POC1 centriolar protein B)
- POC5 (POC5 centriolar protein)
- RAN (RAN, member RAS oncogene family)
- ROCK1 (Rho associated coiled-coil containing protein kinase 1)
- RP2 (RP2 activator of ARL3 GTPase)
- SASS6 (SAS-6 centriolar assembly protein)
- SCLT1 (sodium channel and clathrin linker 1)
- SDCCAG8 (SHH signaling and ciliogenesis regulator SDCCAG8)
- SFI1 (SFI1 centrin binding protein)
- SIRT2 (sirtuin 2)
- SPICE1 (spindle and centriole associated protein 1)
- SSX2IP (SSX family member 2 interacting protein)
- STARD9 (StAR related lipid transfer domain containing 9)
- STIL (STIL centriolar assembly protein)
- TCP1 (t-complex 1)
- TNKS (tankyrase)
- TNKS2 (tankyrase 2)
- TOP2A (DNA topoisomerase II alpha)
- TOPORS (TOP1 binding arginine/serine rich protein, E3 ubiquitin ligase)
- TSKS (testis specific serine kinase substrate)
- TSSK2 (testis specific serine kinase 2)
- TTBK2 (tau tubulin kinase 2)
- TUBD1 (tubulin delta 1)
- TUBE1 (tubulin epsilon 1)
- TUBG1 (tubulin gamma 1)
- TUBG2 (tubulin gamma 2)
- TUBGCP3 (tubulin gamma complex component 3)
- TUBGCP4 (tubulin gamma complex component 4)
- TUBGCP5 (tubulin gamma complex component 5)
- TUBGCP6 (tubulin gamma complex component 6)
- UXT (ubiquitously expressed prefoldin like chaperone)
- WASHC1 (WASH complex subunit 1)
- ZMYND10 (zinc finger MYND-type containing 10)
